Inclusion body myopathy 2
Homo sapiens, Enrichr library Rare Diseases AutoRIF ARCHS4 Predictions

Set type: genes associated with a disease
Resource: https://amp.pharm.mssm.edu/geneshot/

Genes (200):
ABCD1, ABHD12, ACADVL, ACO2, ACP2, AGPAT3, AKT1S1, ALPK3, AMDHD2, ANAPC2, ANPEP, ANXA11, APH1A, ARHGEF10L, ARHGEF11, ARL8A, ASB2, ATF5, ATP2A2, BCAR1, BCL3, BTBD6, CAMTA2, CAPNS1, CARM1,
CD40, CD81, CDC42BPB, CEBPB, CENPB, CH507-9B2.1, CHMP4B, CLCN7, CLIC5, CLPTM1, CLTB, CLUH, CNNM4, CORO6, CPTP, CRAT, CSRP1, CTDNEP1, CTSD, CTSZ, DAB2IP, DAPK3, DCAF6, DLST, DNAJB2,
DNASE1L1, DNM2, DUSP3, DUSP5, DVL1, EHD1, EHD4, ELL, EPN1, ESRRA, FBRS, FLII, FURIN, FYCO1, GAA, GAK, GIPC1, GNA11, GNB2, GRINA, GRN, GYS1, HHATL, ICAM1, IER3,
ILRUN, INF2, ISOC2, ITPK1, JPH2, KIAA2013, KIF1C, KIFC3, KLF9, KLHL21, LAMP1, LDHD, LRP10, MAFG, MAFK, MAN2B1, MAP2K2, MAP4, MAP7D1, MAPKAPK2, MEF2D, METRNL, MFN2, MGAT1, MGAT4B,
MGLL, MINK1, MKNK2, MOB3C, MOGS, MVP, MYO18A, MYOM1, NACC1, NAGLU, NFE2L1, NFKB2, NFKBIE, NINJ1, NOP9, NPLOC4, NUCB1, OGDH, OGFR, OPTN, OSGIN1, PACSIN3, PDE4DIP, PDXK, PGM1,
PIM3, PIP5K1C, PLCB3, PLEKHM2, PNPLA6, PPARD, PPIF, PPP1R12C, PRKACA, PTPA, PXDC1, RAB1B, RAB35, RAB5C, RAPGEF1, RELB, RHOC, RHOQ, RNF19B, RNH1, SBF1, SBNO2, SCAF1, SDF4, SEC61A1,
SH3BP5L, SHISA4, SIRPA, SLC27A4, SMG5, SNTA1, SPHK1, SPSB1, SQOR, SQSTM1, SRC, SRF, SRXN1, STBD1, SYNPO, SZRD1, TAOK2, TBC1D9B, TCEA3, TEF, TESK1, TFE3, TFEB, TICAM1, TJP2,
TMBIM1, TMEM127, TMEM54, TMEM63B, TNIP1, TOM1, TOM1L2, TP53INP2, TPCN1, TRIP10, UBTD1, UPF1, USF2, VPS37C, WBP2, WDR1, WDTC1, WI2-1896O14.1, ZBTB47, ZC3H12A, ZDHHC5, ZFYVE28, ZMIZ2, ZNF787, ZNF865
